Organism: Homo sapiens
Source: MSigDB 2026.2.Hs, Human Phenotype Ontology

Members (19):
GJB6, RUNX2, CBFB, GJB2, DMRT2, FGFR2, NKX3-2, BNIP1, DYNC2I2, IFT80, COL2A1, WDR35, LBR, GSC, DYNC2I1, DYNC2H1, SIK3, FIG4, LEMD3

Gene set: HP_ABNORMAL_PELVIS_BONE_OSSIFICATION
Abnormal pelvis bone ossification. An abnormality of the formation and mineralization of any bone of the bony pelvis. [https://orcid.org/0000-0002-0736-9199]
Exact source: HP:0009106
